MP_ABNORMAL_CELLULAR_RESPONSE_TO_RADIATION
Mus musculus, MSigDB 2026.2.Mm, Mammalian Phenotype Ontology

any anomaly in the physiological changes in a cell induced by ionizing radiation such as UV light, X-rays, or gamma rays

Exact source: MP:0014817

Members (103):
Abraxas1, Akt1, Ang, Apbb1, Apex1, Apex2, Atm, Bad, Bbc3, Brca1, Casp9, Ccng1, Cdc25a, Cdkn1a, Chd2, Chek2, Cops6, Cradd, Crebbp, Cul9, Cycs, Cyren, Dclre1c, Ddb2, Ddias,
Ddx39b, Dino, Eef1a2, Elavl1, Ercc3, Fancd2, Fen1, Gpx1, H1f2, Hells, Hint1, Hmgn1, Immt, Ing1, Ip6k2, Lig4, Map2k6, Mc1r, Mcm8, Mcm9, Mcph1, Mdc1, Mdm2, Mdm4, Mre11a,
Mta1, Mxd3, Nbn, Nhej1, Ninj1, Parp14, Parp2, Paxip1, Per2, Perp, Pmaip1, Pml, Pnp, Prap1, Prkdc, Ptgs1, Ptpn6, Rad50, Rad51, Rad51d, Rad54b, Rad54l, Rad9b, Rif1, Rnf126,
Rnf168, Rnf7, Rnf8, Scai, Sirt1, Sirt6, Smc1a, Sod2, Spindoc, Stat6, Stk38, Swap70, Tigar, Tnfrsf10b, Trp53, Trp53bp1, Trp63, Trp73, Tsnax, Tyr, Uimc1, Usp4, Wee1, Xrcc2, Xrcc4,
Xrcc5, Xrcc6, Zfp768
